Organism: Homo sapiens
Source: Enrichr library PhenGenI Association 2021
Set type: genes mapped to variants associated with a trait
Resource: https://www.ncbi.nlm.nih.gov/gap/phegeni

Genes (48):
- ABCG2 (ATP binding cassette subfamily G member 2 (JR blood group))
- ADAMTSL3 (ADAMTS like 3)
- ARID1B (AT-rich interaction domain 1B)
- ATAD2B (ATPase family AAA domain containing 2B)
- BCKDHB (branched chain keto acid dehydrogenase E1 subunit beta)
- BMP2 (bone morphogenetic protein 2)
- BOD1 (biorientation of chromosomes in cell division 1)
- C10orf90 (chromosome 10 open reading frame 90)
- CABLES1 (Cdk5 and Abl enzyme substrate 1)
- CASC20 (cancer susceptibility 20)
- CRPPA (CDP-L-ribitol pyrophosphorylase A)
- CRYBA1 (crystallin beta A1)
- DOCK1 (dedicator of cytokinesis 1)
- ELOA2 (elongin A2)
- EPHB1 (EPH receptor B1)
- EXOC2 (exocyst complex component 2)
- FGFR4 (fibroblast growth factor receptor 4)
- FTLP15 (ferritin light chain pseudogene 15)
- GFRA2 (GDNF family receptor alpha 2)
- HDHD2 (haloacid dehalogenase like hydrolase domain containing 2)
- HMGN1P19 (high mobility group nucleosome binding domain 1 pseudogene 19)
- IGFBP3 (insulin like growth factor binding protein 3)
- ITSN2 (intersectin 2)
- JAK1 (Janus kinase 1)
- LINC02875 (long independently transcribed non-coding RNA 2875)
- LOC642484
- MDGA1 (MAM domain containing glycosylphosphatidylinositol anchor 1)
- MECOM (MDS1 and EVI1 complex locus)
- MIR8056 (microRNA 8056)
- NFATC2 (nuclear factor of activated T cells 2)
- NSD1 (nuclear receptor binding SET domain protein 1)
- PKD2 (polycystin 2, transient receptor potential cation channel)
- PRECSIT (p53 regulated carcinoma associated Stat3 activating long intergenic non-protein coding transcript)
- PTPRM (protein tyrosine phosphatase receptor type M)
- RPL17P25 (ribosomal protein L17 pseudogene 25)
- RPL21P126 (ribosomal protein L21 pseudogene 126)
- RPL35AP18 (ribosomal protein L35a pseudogene 18)
- RPL36AP26 (ribosomal protein L36a pseudogene 26)
- SLC39A8 (solute carrier family 39 member 8)
- TBX4 (T-box transcription factor 4)
- TEAD1 (TEA domain transcription factor 1)
- TMEM97P2 (transmembrane protein 97 pseudogene 2)
- TTC4P1 (tetratricopeptide repeat domain 4 pseudogene 1)
- TTK (TTK protein kinase)
- TWF1P1 (twinfilin 1 pseudogene 1)
- UBXN2A (UBX domain protein 2A)
- ZFAND3 (zinc finger AN1-type containing 3)
- ZMIZ1 (zinc finger MIZ-type containing 1)

Gene set: Crown-Rump Length
